Signature: Liver_Farci10_50genes
Species: Homo sapiens
Database: GeneSigDB
Description: Table S4. Fifty most up-regulated genes in HBV-associated acute liver failure (ALF)  31 of which were part of an overriding B cell gene signature with a total of 77 B cell–related transcripts
Tissue: Liver
Study organism: Human
Platform: affy_U133Plus2
Source paper: PMID 20421498, TableS41

Genes (23):
- FYB1 (FYN binding protein 1)
- IGHM (immunoglobulin heavy constant mu)
- GZMA (granzyme A)
- HLA-DQA1 (major histocompatibility complex, class II, DQ alpha 1)
- GPNMB (glycoprotein nmb)
- COL1A1 (collagen type I alpha 1 chain)
- CCL18 (C-C motif chemokine ligand 18)
- CD52 (CD52 molecule)
- CD74 (CD74 molecule)
- TNFRSF17 (TNF receptor superfamily member 17)
- KRT7 (keratin 7)
- POU2AF1 (POU class 2 homeobox associating factor 1)
- SLAMF7 (SLAM family member 7)
- KRT19 (keratin 19)
- C1QA (complement C1q A chain)
- HLA-DQB1 (major histocompatibility complex, class II, DQ beta 1)
- GNLY (granulysin)
- CCL5 (C-C motif chemokine ligand 5)
- FCRL5 (Fc receptor like 5)
- AKR1B10 (aldo-keto reductase family 1 member B10)
- GZMB (granzyme B)
- C1QB (complement C1q B chain)
- IGKC (immunoglobulin kappa constant)
